Set: Riboflavin synthase-like beta-barrel
Species: Homo sapiens
Database: Harmonizome dataset InterPro Predicted Protein Domain Annotations
Link: https://www.ebi.ac.uk/interpro/entry/IPR017938
Set type: protein domain
Association: protein-protein domain associations by sequence similarity to domain signatures
Measurement: association by computational motif search

Genes (19):
CYB5R1, CYB5R2, CYB5R3, CYB5R4, CYB5R5, CYBB, DUOX1, DUOX2, MTRR, NDOR1, NOS1, NOS2, NOS3, NOX1, NOX3, NOX4, NOX5, OXNAD1, POR
